GO term: negative regulation of non-canonical NF-kappaB signal transduction
Species: Bos taurus
Database: Gene Ontology annotations
Description: Any process that stops, prevents or reduces the frequency, rate or extent of non-canonical NF-kappaB signaling cascade.
Identifier: GO:1901223
Synonyms: down regulation of NIK/NF-kappaB cascade; down regulation of non-canonical NF-KB signaling; down regulation of noncanonical NF-kappaB signaling; down regulation of noncanonical nuclear factor kappaB (NF-kappaB) pathway; down-regulation of NIK/NF-kappaB cascade; down-regulation of non-canonical NF-KB signaling
Parent terms: is a regulation of non-canonical NF-kappaB signal transduction; is a negative regulation of intracellular signal transduction
Regulates: negatively regulates non-canonical NF-kappaB signal transduction
Aspect: biological process
Evidence codes: IBA biological aspect of ancestor; IEA electronic annotation; ISS sequence or structural similarity

Genes annotated directly (8):
- ZC3H12A (zinc finger CCCH-type containing 12A): involved in, ISS; IEA
- NLRP3 (NLR family pyrin domain containing 3): involved in, IBA
- PPM1B (protein phosphatase, Mg2+/Mn2+ dependent 1B): involved in, ISS; IEA
- UACA (uveal autoantigen with coiled-coil domains and ankyrin repeats): involved in, IBA
- NLRP12 (NLR family pyrin domain containing 12): involved in, IBA; IEA
- NMI (N-myc and STAT interactor): involved in, IEA; ISS
- CYLD (CYLD lysine 63 deubiquitinase): involved in, ISS
- PPM1A (protein phosphatase, Mg2+/Mn2+ dependent 1A): involved in, ISS

Genes annotated directly: involved in, IEA (9):
- ADGRG3 (adhesion G protein-coupled receptor G3)
- BCL3 (BCL3 transcription coactivator)
- C1QTNF3 (C1q and TNF related 3)
- FOXJ1 (forkhead box J1)
- HDAC7 (histone deacetylase 7)
- IFI35 (interferon induced protein 35)
- NLRC3 (NLR family CARD domain containing 3)
- RELA (RELA proto-oncogene, NF-kB subunit)
- TRIM15 (tripartite motif containing 15)
